N-acylglucosamine 2-epimerase activity
Macaca mulatta, Gene Ontology annotations

Catalysis of the reaction: N-acyl-D-glucosamine = N-acyl-D-mannosamine.

Identifier: GO:0050121
Parent terms: is a racemase and epimerase activity, acting on carbohydrates and derivatives
Aspect: molecular function
Evidence codes: IBA biological aspect of ancestor; IEA electronic annotation

Genes annotated directly (1):
- RENBP (renin binding protein): enables, IBA; IEA
